Organism: Homo sapiens
Source: DSigDB
Evidence: approved drug, PubChem bioassay activity

Targets (8):
- ABCB1 (ATP binding cassette subfamily B member 1)
- GNAO1 (G protein subunit alpha o1)
- OPRD1 (opioid receptor delta 1)
- OPRK1 (opioid receptor kappa 1): IC50 0.182 uM; IC50 0.616 uM
- OPRM1 (opioid receptor mu 1)
- RGS4 (regulator of G protein signaling 4)
- RGS7 (regulator of G protein signaling 7)
- RGS8 (regulator of G protein signaling 8)

Compound: Naloxone hydrochloride
